# flunisolide

Organism: Homo sapiens
Source: DSigDB
Evidence: approved drug, PubChem bioassay activity

Targets (8):
- CYP3A4 (cytochrome P450 family 3 subfamily A member 4)
- CYP2D6 (cytochrome P450 family 2 subfamily D member 6 (gene/pseudogene))
- CYP2C9 (cytochrome P450 family 2 subfamily C member 9)
- AR (androgen receptor): Potency 0.018 uM
- CFTR (CF transmembrane conductance regulator)
- CYP2C19 (cytochrome P450 family 2 subfamily C member 19)
- NR3C1 (nuclear receptor subfamily 3 group C member 1): IC50 0.00533 uM; Ratio Potency (uM) 0.00909931 uM
- CYP1A2 (cytochrome P450 family 1 subfamily A member 2)
